Organism: Macaca mulatta
Source: Gene Ontology annotations
Aspect: biological process
Evidence codes: IBA biological aspect of ancestor; IEA electronic annotation; ISS sequence or structural similarity

Genes annotated directly (3):
- SBNO2 (strawberry notch homolog 2): involved in, IEA; IBA
- PTGIS (prostaglandin I2 synthase): involved in, IEA; ISS
- ST3GAL6 (ST3 beta-galactoside alpha-2,3-sialyltransferase 6): involved in, IEA; ISS

Genes annotated directly: involved in, IEA (5):
NFKB1 PHB1 PID1 PTPRT RELA

Further genes annotated to more specific terms (11):
- SPI1 (Spi-1 proto-oncogene)
- IL6R (interleukin 6 receptor)
- ST18 (ST18 C2H2C-type zinc finger transcription factor)
- STAT3 (signal transducer and activator of transcription 3)
- IL6 (interleukin 6)
- JAK1 (Janus kinase 1)
- YAP1 (Yes1 associated transcriptional regulator)
- CTR9 (CTR9 homolog, Paf1/RNA polymerase II complex component)
- IL6ST (interleukin 6 cytokine family signal transducer)
- FER (FER tyrosine kinase)
- SRC (SRC proto-oncogene, non-receptor tyrosine kinase)

GO term: cellular response to interleukin-6
Any process that results in a change in state or activity of a cell (in terms of movement, secretion, enzyme production, gene expression, etc.) as a result of an interleukin-6 stimulus.
Identifier: GO:0071354
Synonyms: cellular response to IL-6
Parent terms: is a response to interleukin-6; is a cellular response to cytokine stimulus
Child terms with annotated genes: interleukin-6-mediated signaling pathway (11)
